Organism: Homo sapiens
Source: Harmonizome dataset Reactome Pathways 2014
Set type: pathway

Genes (8):
ARHGDIA, ARHGEF1, LINGO1, MAG, NGFR, OMG, RHOA, RTN4

Gene set: Axonal growth inhibition (RHOA activation)
Link: http://www.reactome.org/PathwayBrowser/#/R-HSA-193634
